Organism: Aspergillus nidulans FGSC A4
Source: Gene Ontology annotations
Aspect: biological process
Evidence codes: IBA biological aspect of ancestor; IEA electronic annotation; IMP mutant phenotype

Genes annotated directly (4):
- ANIA_00929 (putative choline kinase): involved in, IBA
- ANIA_02940 (glycerophosphocholine acyltransferase): involved in, IBA
- choA: involved in, IBA; IEA
- choC: involved in, IBA; IEA | acts upstream of or within, IMP PMID:20379720

Genes annotated directly: involved in, IEA (4):
ANIA_00906 ANIA_01263 ANIA_01357 ANIA_04778

GO term: phosphatidylcholine biosynthetic process
The chemical reactions and pathways resulting in the formation of phosphatidylcholines, any of a class of glycerophospholipids in which the phosphatidyl group is esterified to the hydroxyl group of choline.
Identifier: GO:0006656
Synonyms: phosphatidylcholine anabolism; phosphatidylcholine biosynthesis; phosphatidylcholine formation; phosphatidylcholine synthesis
Parent terms: is a phosphatidylcholine metabolic process; is a glycerophospholipid biosynthetic process
Child terms with annotated genes: CDP-choline pathway (1)
